# autosomal dominant nonsyndromic deafness 78

Organism: Drosophila melanogaster
Source: Alliance of Genome Resources disease annotations
Evidence codes: IEA electronic annotation

An autosomal dominant nonsyndromic deafness characterized by congenital onset of profound bilateral sensorineural hearing loss affecting all frequencies that has material basis in heterozygous mutation in the carboxy-terminal domain of the SLC12A2 gene on chromosome 5q23.3.

Associated genes (1):
- Ncc69 (sodium chloride cotransporter 69): implicated via orthology, IEA based on SLC12A2 (Hsa)

Identifier: DOID:0112159
Synonyms: autosomal dominant deafness 78; DFNA78; HEARING LOSS, AUTOSOMAL DOMINANT 78
Parent terms: is a autosomal dominant nonsyndromic deafness
